Set: regulation of anion transport
Species: Homo sapiens
Database: Harmonizome dataset GO Biological Process Annotations 2015
Description: Any process that modulates the frequency, rate or extent of the directed movement of anions, atoms or small molecules with a net negative charge into, out of or within a cell, or between cells, by means of some agent such as a transporter or pore. (Gene Ontology, GO_0044070)
Link: http://amigo.geneontology.org/amigo/term/GO:0044070
Set type: biological process

Genes (107):
EDN1 DPYSL2 THBS1 NPY2R AKT2 GPM6B LILRB1 CFTR ANO9 IL1B PLA2R1 TRH VAMP2 RAB3B GRIK1 ERFE AVP SLC6A1 ATP8A1 VAMP8 MIF RAB11B MAOB CA2 VAMP3
TACR2 AHCYL1 TCAF1 SNX4 RIPK1 APOE STC1 ADORA1 PLA2G10 CNR1 RAB3GAP1 TNFRSF11A CYP4A11 LEP CHRNB2 TRIAP1 DTNBP1 CHRNA3 P2RX4 HTR2A IL1RN DRD4 ATP8A2 HTR1B NOS1
CHRNA4 NPY5R HTR1A TNFSF11 TTYH1 ARG1 PDZK1 SYK SFRP4 CLCN3 P2RX7 ACSL6 ROS1 HTR6 C5 CA7 NCOR1 AKT1 PRKCD TCAF2 SEPTIN2 FGF23 IRS2 GRM7 DRD1
SNCG CRY2 AGTR2 MAP2K6 PER2 OXT CHRNA6 TOR1A PRKN TNF ABCA7 MAPK9 CXCL12 CRH SNX6 SNCA AVPR1A VAMP7 PINK1 HRH3 CYP4F2 DRD3 CACNA1A DRD2 ASPNAT
SLC34A1 KCNA2 REPIN1 PLA2G6 PRELID1 GDNF CLTRN
